Organism: Mus musculus
Source: Alliance of Genome Resources curated wild-type expression
Aspect: anatomical structure

Genes expressed here (48):
- Bach2 (BTB and CNC homology, basic leucine zipper transcription factor 2): (TS17, RNA in situ) PMID:10669750
- Bmp2 (bone morphogenetic protein 2): (TS18, RNA in situ) PMID:9671585; (TS17, RNA in situ) PMID:11476582; 4 more
- Bmp4 (bone morphogenetic protein 4): (TS18, RNA in situ) PMID:23382810; (TS17, RNA in situ) PMID:10518490; 2 more
- Bmp7 (bone morphogenetic protein 7): (TS17, RNA in situ) PMID:7605753; (TS17, RNA in situ) PMID:7560881; 2 more
- Cd44 (CD44 antigen): (TS17, immunohistochemistry) PMID:7507029; (TS17, immunohistochemistry) PMID:8906423; 1 more
- Cdh3 (cadherin 3): (TS17, RNA in situ) PMID:15805154
- Dlx5 (distal-less homeobox 5): (TS17, knock-in reporter) PMID:23382810; (TS18, RNA in situ) PMID:12351180
- Dlx6 (distal-less homeobox 6): (TS17, RNA in situ) PMID:23382810
- En1 (engrailed 1): (TS17, RNA in situ) PMID:12915301; (TS17, RNA in situ) PMID:12782276; 1 more
- Esyt3 (extended synaptotagmin-like protein 3): (TS17, knock-in reporter) PMID:25486202
- Etl4 (enhancer trap locus 4): (TS17, RNA in situ) PMID:26678520; (TS17, knock-in reporter) PMID:26678520
- Fgf17 (fibroblast growth factor 17): (TS17, RNA in situ) PMID:23633963
- Fgf4 (fibroblast growth factor 4): (TS17, RNA in situ) PMID:18067586; (TS17, RNA in situ) PMID:9006074; 12 more
- Fgf8 (fibroblast growth factor 8): (TS17, RNA in situ) PMID:9006074; (TS17, RNA in situ) PMID:18067586; 21 more
- Fgf9 (fibroblast growth factor 9): (TS17, RNA in situ) PMID:23633963; (TS17, RNA in situ) PMID:10474167
- Fndc3a (fibronectin type III domain containing 3A): (TS17, RNA in situ) PMID:30787437
- Foxn2 (forkhead box N2): (TS17, RNA in situ) PMID:12351180
- Gad1 (glutamate decarboxylase 1): (TS17, RNA in situ) PMID:11178105
- Gja1 (gap junction protein, alpha 1): (TS18, immunohistochemistry) PMID:1315676; (TS17, immunohistochemistry) PMID:1315676
- Jag2 (jagged 2): (TS18, RNA in situ) PMID:9338782
- Klf4 (Kruppel-like transcription factor 4 (gut)): (TS17, RNA in situ) PMID:11741941
- Kremen1 (kringle containing transmembrane protein 1): (TS17, RNA in situ) PMID:11267660
- Lrp4 (low density lipoprotein receptor-related protein 4): (TS17, RNA in situ) PMID:16207730
- Lrrk2 (leucine-rich repeat kinase 2): (TS17, RNA in situ) PMID:20403420
- Lrrtm1 (leucine rich repeat transmembrane neuronal 1): (TS18, RNA in situ) PMID:16860615
- Msx1 (msh homeobox 1): (TS17, knock-in reporter) PMID:23382810; (TS18, RNA in situ) PMID:12351180
- Msx2 (msh homeobox 2): (TS18, RNA in situ) PMID:12351180; (TS18, RNA in situ) PMID:12782276; 2 more
- Neo1 (neogenin): (TS17, knock-in reporter) PMID:22275192
- Patz1 (POZ (BTB) and AT hook containing zinc finger 1): (TS17, RNA in situ) PMID:10669750
- Pdgfra (platelet derived growth factor receptor, alpha polypeptide): (TS17, immunohistochemistry) PMID:9199674; (TS17, RNA in situ) PMID:8806824
- Peg3 (paternally expressed 3): (TS18, RNA in situ) PMID:21709251
- Perp (PERP, TP53 apoptosis effector): (TS17, RNA in situ) PMID:15797384
- Ptch1 (patched 1): (TS17, RNA in situ) PMID:18067586; (TS18, RNA in situ) PMID:12351180
- Rai1 (retinoic acid induced 1): (TS17, knock-in reporter) PMID:15746153
- Rspo2 (R-spondin 2): (TS17, RNA in situ) PMID:17904116; (TS17, knock-in reporter) PMID:18067586; 1 more
- Satb2 (special AT-rich sequence binding protein 2): (TS17, RNA in situ) PMID:21089028
- Shh (sonic hedgehog signaling molecule): (TS17, RNA in situ) PMID:18067586
- Sik1 (salt inducible kinase 1): (TS17, RNA in situ) PMID:12466854
- Sp6 (trans-acting transcription factor 6): (TS17, RNA in situ) PMID:14551215
- Sp8 (trans-acting transcription factor 8): (TS17, RNA in situ) PMID:14526104
- Spry1 (sprouty RTK signaling antagonist 1): (TS17, RNA in situ) PMID:24726282
- Tbx3 (T-box 3): (TS17, RNA in situ) PMID:23633963; (TS17, RNA in situ) PMID:8798150
- Trp63 (transformation related protein 63): (TS17, RNA in situ) PMID:21042780
- Wnt10a (WNT family member 10A): (TS17, RNA in situ) PMID:15789446
- Wnt11 (WNT family member 11): (TS17, RNA in situ) PMID:8951078
- Wnt7a (WNT family member 7A): (TS17, RNA in situ) PMID:18067586
- Zfp503 (zinc finger protein 503): (TS17, RNA in situ) PMID:18351672
- Zfp704 (zinc finger protein 704): (TS17, knock-in reporter) PMID:17693064

Structure: hindlimb bud apical ectodermal ridge
Identifier: EMAPA:16892
Parent terms: is a apical ectodermal ridge; part of hindlimb bud ectoderm
